Organism: Mus musculus
Source: Gene Ontology annotations
Aspect: biological process
Evidence codes: IBA biological aspect of ancestor; IDA direct assay; IMP mutant phenotype; ISS sequence or structural similarity

Genes annotated directly (4):
- Dand5 (DAN domain family member 5, BMP antagonist): involved in, IDA PMID:15466485; ISS (part of determination of left/right symmetry); IBA
- Lefty1 (left right determination factor 1): involved in, IDA PMID:15062104
- Dact2 (dishevelled-binding antagonist of beta-catenin 2): involved in, IDA PMID:17197390; IMP PMID:18716284; IBA
- Cer1 (cerberus 1, DAN family BMP antagonist): involved in, IBA

GO term: negative regulation of nodal signaling pathway
Any process that stops, prevents or reduces the frequency, rate or extent of nodal signaling pathway.
Identifier: GO:1900108
Synonyms: down regulation of nodal signaling; down regulation of nodal signaling pathway; down-regulation of nodal signaling; down-regulation of nodal signaling pathway; downregulation of nodal signaling; downregulation of nodal signaling pathway
Parent terms: is a negative regulation of activin receptor signaling pathway; is a regulation of nodal signaling pathway
Regulates: negatively regulates nodal signaling pathway
